Structure: presumptive retinal pigmented epithelium
Species: Danio rerio
Database: Alliance of Genome Resources curated wild-type expression
Description: Portion of tissue that is the outer layer of the optic cup and will become the retinal pigmented epithelium.
Identifier: ZFA:0000064
Synonyms: outer layer optic cup; presumptive pigmented epithelia
Parent terms: is a anatomical entity; is a portion of tissue; part of optic cup
Aspect: zebrafish anatomy

Genes expressed here (30):
- fabp4b (fatty acid binding protein 4b): (Pharyngula:Prim-5, RNA in situ) PMID:18445037
- pmela (premelanosome protein a): (Pharyngula:Prim-5, RNA in situ) PMID:28556369
- tjp1a (tight junction protein 1a): (Pharyngula:Prim-5, immunohistochemistry) PMID:19074041
- slc24a5 (solute carrier family 24 member 5): (Pharyngula:Prim-5, RNA in situ) PMID:16357253; (Pharyngula:Prim-5, RNA in situ) PMID:19414594
- adamts10 (ADAM metallopeptidase with thrombospondin type 1 motif, 10): (Pharyngula:Prim-5, RNA in situ) PMID:36148008
- lamc1 (laminin subunit gamma 1): (Pharyngula:Prim-5, RNA in situ) PMID:17525174
- tbx5a (T-box transcription factor 5a): (Pharyngula:Prim-5, RNA in situ) PMID:19004855
- pnp4a (purine nucleoside phosphorylase 4a): (Pharyngula:Prim-5, RNA in situ) PMID:28556369
- rab38a (RAB38a, member RAS oncogene family): (Pharyngula:Prim-5, RNA in situ) PMID:26818140
- pax6a (paired box 6a): (Pharyngula:Prim-5, RNA in situ) PMID:18479681
- otx2b (orthodenticle homeobox 2b): (Pharyngula:Prim-5, RNA in situ) PMID:7893604; (Pharyngula:Prim-5, RNA in situ) PMID:17634100
- st3gal4 (ST3 beta-galactoside alpha-2,3-sialyltransferase 4): (Pharyngula:Prim-5, RNA in situ) PMID:25534026
- atp6ap1b (ATPase H+ transporting accessory protein 1b): (Pharyngula:Prim-5, RNA in situ) PMID:18836173
- znf644b (zinc finger protein 644b): (Pharyngula:Prim-5, RNA in situ) PMID:27546533
- dct (dopachrome tautomerase): (Segmentation:26+ somites, RNA in situ) PMID:10433906; (Pharyngula:Prim-5, RNA in situ) PMID:10357894; 3 more
- tyrp1b (tyrosinase-related protein 1b): (Pharyngula:Prim-5, RNA in situ) PMID:17083488
- tyr (tyrosinase): (Pharyngula:Prim-5, RNA in situ) PMID:28192799
- fgfr3 (fibroblast growth factor receptor 3): (Pharyngula:Prim-5, RNA in situ) PMID:23850987
- lamb1a (laminin subunit beta 1a): (Pharyngula:Prim-5, RNA in situ) PMID:17525174
- cyp1b1 (cytochrome P450 family 1 subfamily B member 1): (Pharyngula:Prim-5, RNA in situ) PMID:28192799
- grem2b (gremlin 2, DAN family BMP antagonist b): (Pharyngula:High-pec, RNA in situ) PMID:16921498; (Pharyngula:Prim-25, RNA in situ) PMID:16921498; 2 more
- qdpra (quinoid dihydropteridine reductase a): (Pharyngula:Prim-5, RNA in situ) PMID:30995231
- znf644a (zinc finger protein 644a): (Pharyngula:Prim-5, RNA in situ) PMID:27546533
- bhlhe40 (basic helix-loop-helix family, member e40): (Pharyngula:Prim-5, RNA in situ) PMID:33811086; (Pharyngula:Prim-5, RNA in situ) PMID:28556369; 1 more
- trpm1a (transient receptor potential cation channel, subfamily M, member 1a): (Pharyngula:Prim-5, RNA in situ) PMID:23908157
- ofcc1 (orofacial cleft 1 candidate 1): (Pharyngula:Prim-5, RNA in situ) PMID:25963169
- atp6v0d1 (ATPase H+ transporting V0 subunit d1): (Pharyngula:Prim-5, RNA in situ) PMID:18836173
- slc45a2 (solute carrier family 45 member 2): (Pharyngula:Prim-5, RNA in situ) PMID:23205854
- tfec (transcription factor EC): (Segmentation:26+ somites, RNA in situ) PMID:28556369; (Segmentation:26+ somites, RNA in situ) PMID:21932325; 1 more
- pmelb (premelanosome protein b): (Pharyngula:Prim-5, RNA in situ) PMID:28556369
